# mannosyl diphosphorylinositol ceramide metabolic process

Organism: Schizosaccharomyces pombe
Source: Gene Ontology annotations
Aspect: biological process
Evidence codes: IBA biological aspect of ancestor

The chemical reactions and pathways involving mannosyl diphosphorylinositol ceramide, any lipid with a phosphodiester bridge between an inositol residue and the ceramide group which contains two phosphoryl (-P(O)=) groups and a mannose derivative.

Genes annotated directly (1):
- aur1 (inositol phosphorylceramide synthase Aur1): involved in, IBA

Identifier: GO:0006676
Synonyms: M(IP)2C metabolic process; M(IP)2C metabolism; mannosyl diphosphorylinositol ceramide metabolism
Parent terms: is a GPI anchor metabolic process; is a inositol phosphoceramide metabolic process
